# wiskott-aldrich syndrome

Organism: Homo sapiens
Source: Harmonizome dataset DISEASES Text-mining Gene-Disease Association Evidence Scores
Set type: disease
Association: gene-disease associations from automated text-mining of biomedical literature
Measurement: association by text-mining

OMIM mapping confirmed by DO. [SN]. (Human Disease Ontology, DOID_9169)

Genes (150):
- WAS (WASP actin nucleation promoting factor)
- SPN (sialophorin)
- WIPF1 (WAS/WASL interacting protein family member 1)
- CDC42 (cell division cycle 42)
- WASH7P (WASP family homolog 7, pseudogene)
- WASHC1 (WASH complex subunit 1)
- WASH6P (WASP family homolog 6, pseudogene)
- ACTR2 (actin related protein 2)
- WASL (WASP like actin nucleation promoting factor)
- WASF2 (WASP family member 2)
- SH2D1A (SH2 domain containing 1A)
- WIPF3 (WAS/WASL interacting protein family member 3)
- TRIP10 (thyroid hormone receptor interactor 10)
- ZNF81 (zinc finger protein 81)
- NCKAP1L (NCK associated protein 1 like)
- WASF1 (WASP family member 1)
- WHAMM (WASP homolog associated with actin, golgi membranes and microtubules)
- FKBP15 (FKBP prolyl isomerase family member 15)
- VASP (vasodilator stimulated phosphoprotein)
- CD79A (CD79a molecule)
- MGAT5 (alpha-1,6-mannosylglycoprotein 6-beta-N-acetylglucosaminyltransferase)
- CD34 (CD34 molecule)
- FYN (FYN proto-oncogene, Src family tyrosine kinase)
- LMO2 (LIM domain only 2)
- BAIAP2L1 (BAR/IMD domain containing adaptor protein 2 like 1)
- TMOD2 (tropomodulin 2)
- HAX1 (HCLS1 associated protein X-1)
- JMY (junction mediating and regulatory protein, p53 cofactor)
- CD4 (CD4 molecule)
- TTC7A (tetratricopeptide repeat domain 7A)
- RAC3 (Rac family small GTPase 3)
- RAC1 (Rac family small GTPase 1)
- VPS35 (VPS35 retromer complex component)
- PLEK (pleckstrin)
- WASF3 (WASP family member 3)
- ZNF41 (zinc finger protein 41)
- MYH9 (myosin heavy chain 9)
- INTS8 (integrator complex subunit 8)
- CD40LG (CD40 ligand)
- TMOD1 (tropomodulin 1)
- INSC (INSC spindle orientation adaptor protein)
- CRKL (CRK like proto-oncogene, adaptor protein)
- GRB2 (growth factor receptor bound protein 2)
- G6PC3 (glucose-6-phosphatase catalytic subunit 3)
- DOCK8 (dedicator of cytokinesis 8)
- VPS29 (VPS29 retromer complex component)
- PLCG1 (phospholipase C gamma 1)
- ADA (adenosine deaminase)
- CD47 (CD47 molecule)
- FNBP1 (formin binding protein 1)
- RHOQ (ras homolog family member Q)
- KDM4A (lysine demethylase 4A)
- ANO6 (anoctamin 6)
- BTK (Bruton tyrosine kinase)
- PSTPIP1 (proline-serine-threonine phosphatase interacting protein 1)
- DMTN (dematin actin binding protein)
- BAIAP2 (BAR/IMD domain containing adaptor protein 2)
- TMOD4 (tropomodulin 4)
- FMN1 (formin 1)
- FOXP3 (forkhead box P3)
- DIAPH3 (diaphanous related formin 3)
- GFI1 (growth factor independent 1 transcriptional repressor)
- RBBP5 (RB binding protein 5, histone lysine methyltransferase complex subunit)
- MSN (moesin)
- HLA-C (major histocompatibility complex, class I, C)
- PSMA7 (proteasome 20S subunit alpha 7)
- DIAPH2 (diaphanous related formin 2)
- VPS72 (vacuolar protein sorting 72 homolog)
- RP2 (RP2 activator of ARL3 GTPase)
- NCK1 (NCK adaptor protein 1)
- MPL (MPL proto-oncogene, thrombopoietin receptor)
- CFP (complement factor properdin)
- ITSN1 (intersectin 1)
- CIB1 (calcium and integrin binding 1)
- VPS33B (VPS33B late endosome and lysosome associated)
- SRC (SRC proto-oncogene, non-receptor tyrosine kinase)
- WIPF2 (WAS/WASL interacting protein family member 2)
- THPO (thrombopoietin)
- CD19 (CD19 molecule)
- CTTN (cortactin)
- CD5 (CD5 molecule)
- CD53 (CD53 molecule)
- GATA1 (GATA binding protein 1)
- RAC2 (Rac family small GTPase 2)
- ITGA2B (integrin subunit alpha 2b)
- FERMT3 (FERM domain containing kindlin 3)
- GCNT4 (glucosaminyl (N-acetyl) transferase 4)
- CCL19 (C-C motif chemokine ligand 19)
- TBX21 (T-box transcription factor 21)
- DNM2 (dynamin 2)
- TFE3 (transcription factor binding to IGHM enhancer 3)
- CYFIP2 (cytoplasmic FMR1 interacting protein 2)
- CXCR4 (C-X-C motif chemokine receptor 4)
- CARD11 (caspase recruitment domain family member 11)
- GCNT1 (glucosaminyl (N-acetyl) transferase 1)
- PFN1 (profilin 1)
- IL2 (interleukin 2)
- MRPL58 (mitochondrial ribosomal protein L58)
- CCL21 (C-C motif chemokine ligand 21)
- RUNX1 (RUNX family transcription factor 1)
- TMC6 (transmembrane channel like 6)
- BCAR1 (BCAR1 scaffold protein, Cas family member)
- LGALS7 (galectin 7)
- ITGB3 (integrin subunit beta 3)
- CXCL12 (C-X-C motif chemokine ligand 12)
- RAG2 (recombination activating 2)
- CXCL13 (C-X-C motif chemokine ligand 13)
- PGK1 (phosphoglycerate kinase 1)
- TADA1 (transcriptional adaptor 1)
- LAMP3 (lysosome associated membrane protein 3)
- IGHV4-34 (immunoglobulin heavy variable 4-34)
- ATP6V0A2 (ATPase H+ transporting V0 subunit a2)
- ELANE (elastase, neutrophil expressed)
- AKT1 (AKT serine/threonine kinase 1)
- CD69 (CD69 molecule)
- SAR1A (secretion associated Ras related GTPase 1A)
- CNTLN (centlein)
- RFX1 (regulatory factor X1)
- LCK (LCK proto-oncogene, Src family tyrosine kinase)
- NFAT5 (nuclear factor of activated T cells 5)
- NYX (nyctalopin)
- RAP2B (RAP2B, member of RAS oncogene family)
- RAB1B (RAB1B, member RAS oncogene family)
- MECOM (MDS1 and EVI1 complex locus)
- BLOC1S6 (biogenesis of lysosomal organelles complex 1 subunit 6)
- SUV39H1 (SUV39H1 histone lysine methyltransferase)
- ARF3 (ARF GTPase 3)
- LY75 (lymphocyte antigen 75)
- CACNA1F (calcium voltage-gated channel subunit alpha1 F)
- RORC (RAR related orphan receptor C)
- ITK (IL2 inducible T cell kinase)
- ITGA2 (integrin subunit alpha 2)
- USF2 (upstream transcription factor 2, c-fos interacting)
- EEF1A1P6 (eukaryotic translation elongation factor 1 alpha 1 pseudogene 6)
- ANXA4 (annexin A4)
- HCK (HCK proto-oncogene, Src family tyrosine kinase)
- CRK (CRK proto-oncogene, adaptor protein)
- NUMB (NUMB endocytic adaptor protein)
- FGR (FGR proto-oncogene, Src family tyrosine kinase)
- CCR4 (C-C motif chemokine receptor 4)
- HLA-A (major histocompatibility complex, class I, A)
- CD24 (CD24 molecule)
- SAA1 (serum amyloid A1)
- GATA3 (GATA binding protein 3)
- STIM1 (stromal interaction molecule 1)
- SYK (spleen associated tyrosine kinase)
- IGHV4-39 (immunoglobulin heavy variable 4-39)
- UBC (ubiquitin C)
- CD8B (CD8 subunit beta)
- RPS27A (ribosomal protein S27a)
